Gene set: methylmalonic aciduria
Species: Homo sapiens
Database: Harmonizome dataset HPO Gene-Disease Associations
Description: An organic acidemia that involves an accumulation of methylmalonic acid in the blood. (Human Disease Ontology, DOID_14749)
Link: http://compbio.charite.de/hpoweb/showterm?id=HP:0012120
Set type: phenotype
Association: gene-phenotype associations by mapping disease genes to disease phenotypes
Measurement: association by data aggregation

Genes (14):
- MCEE (methylmalonyl-CoA epimerase)
- MMAB (metabolism of cobalamin associated B)
- CD320 (CD320 molecule)
- MMAA (metabolism of cobalamin associated A)
- HCFC1 (host cell factor C1)
- SUCLG1 (succinate-CoA ligase GDP/ADP-forming subunit alpha)
- MMUT (methylmalonyl-CoA mutase)
- SUCLA2 (succinate-CoA ligase ADP-forming subunit beta)
- MMACHC (metabolism of cobalamin associated C)
- MMADHC (metabolism of cobalamin associated D)
- LMBRD1 (LMBR1 domain containing 1)
- ACSF3 (acyl-CoA synthetase family member 3)
- TCN2 (transcobalamin 2)
- ABCD4 (ATP binding cassette subfamily D member 4)
